Organism: Homo sapiens
Source: Harmonizome dataset GO Biological Process Annotations 2023
Set type: biological process
Association: gene-biological process associations from curated gene annotations
Measurement: association by literature curation

Genes (20):
- AUTS2 (activator of transcription and developmental regulator AUTS2)
- BAZ2A (bromodomain adjacent to zinc finger domain 2A)
- BRCA1 (BRCA1 DNA repair associated)
- CTNNB1 (catenin beta 1)
- FAM47E (family with sequence similarity 47 member E)
- HCFC1 (host cell factor C1)
- INSL6 (insulin like 6)
- KANSL1 (KAT8 regulatory NSL complex subunit 1)
- KANSL2 (KAT8 regulatory NSL complex subunit 2)
- KANSL3 (KAT8 regulatory NSL complex subunit 3)
- KAT8 (lysine acetyltransferase 8)
- MCRS1 (microspherule protein 1)
- OGT (O-linked N-acetylglucosamine (GlcNAc) transferase)
- PHF20 (PHD finger protein 20)
- RRP8 (ribosomal RNA processing 8)
- SIRT1 (sirtuin 1)
- SMAD4 (SMAD family member 4)
- SMARCA5 (SNF2 related chromatin remodeling ATPase 5)
- SUV39H1 (SUV39H1 histone lysine methyltransferase)
- WDR5 (WD repeat domain 5)

Gene set: positive regulation of histone methylation
Any process that activates or increases the frequency, rate or extent of the covalent addition of methyl groups to histones. (Gene Ontology, GO_0031062)
Link: http://amigo.geneontology.org/amigo/term/GO_0031062
